Organism: Homo sapiens
Source: Rat Genome Database disease ontology annotations
Evidence codes: EXP inferred from experiment; IAGP association of genotype and phenotype; IDA direct assay; IEP expression pattern; ISO sequence orthology

Genes annotated directly (56):
- VCL (vinculin): EXP from CTD PMID:21751358
- MMP9 (matrix metallopeptidase 9): EXP from CTD PMID:20981132
- AGER (advanced glycosylation end-product specific receptor): IEP PMID:21663912
- TLR4 (toll like receptor 4): EXP from CTD PMID:20981132
- MIR126 (microRNA 126): IEP PMID:27900989
- TUBB1 (tubulin beta 1 class VI): EXP from CTD PMID:21751358
- TNNT2 (troponin T2, cardiac type): EXP from CTD PMID:15966572
- VIM (vimentin): EXP from CTD PMID:21751358
- LDHB (lactate dehydrogenase B): EXP from CTD PMID:21751358
- PECAM1 (platelet and endothelial cell adhesion molecule 1): IEP PMID:22336504
- FTO (FTO alpha-ketoglutarate dependent dioxygenase): susceptibility, IAGP PMID:20362563
- ALB (albumin): treatment, IEP PMID:20716836
- PHACTR1 (phosphatase and actin regulator 1): exacerbates, IEP PMID:32857129
- MIR145 (microRNA 145): disease progression, IEP PMID:32178736 | treatment, ISO PMID:32178736
- TPM4 (tropomyosin 4): EXP from CTD PMID:21751358
- CD40 (CD40 molecule): IAGP PMID:21091218
- SOD2 (superoxide dismutase 2): EXP from CTD PMID:21751358
- CCN1 (cellular communication network factor 1): susceptibility, IAGP PMID:33906697
- ENO1 (enolase 1): EXP from CTD PMID:21751358
- SERPINC1 (serpin family C member 1): EXP from CTD PMID:7923645
- GSN (gelsolin): EXP from CTD PMID:21751358
- HSPA1A (heat shock protein family A (Hsp70) member 1A): IAGP PMID:21849784
- IL6 (interleukin 6): EXP from CTD PMID:23305094; IEP PMID:32178736 | treatment, ISO PMID:32178736
- TNNI3 (troponin I3, cardiac type): EXP from CTD PMID:15966572
- GCH1 (GTP cyclohydrolase 1): IAGP PMID:26232608
- LPA (lipoprotein(a)): IEP PMID:22056596
- GSTP1 (glutathione S-transferase pi 1): EXP from CTD PMID:21751358
- ACTG1 (actin gamma 1): EXP from CTD PMID:21751358
- CYP2C19 (cytochrome P450 family 2 subfamily C member 19): IAGP from ClinVar PMID:27441996 | treatment, IAGP PMID:34384383
- TNF (tumor necrosis factor): EXP from CTD PMID:20981132; IEP PMID:32178736 | treatment, ISO PMID:32178736
- PLA2G7 (phospholipase A2 group VII): disease progression, IEP PMID:22024276
- PAPPA (pappalysin 1): EXP from CTD PMID:11586954
- PSMB1 (proteasome 20S subunit beta 1): EXP from CTD PMID:21751358
- CKM (creatine kinase, M-type): EXP from CTD PMID:15966572
- ITGB3 (integrin subunit beta 3): EXP from CTD PMID:15840736
- GPX1 (glutathione peroxidase 1): IEP PMID:28298473
- RAB7B (RAB7B, member RAS oncogene family): EXP from CTD PMID:21751358
- CRP (C-reactive protein): EXP from CTD PMID:15966572; IDA PMID:18973750; IEP PMID:21794939
- HSPA8 (heat shock protein family A (Hsp70) member 8): EXP from CTD PMID:21751358
- CKB (creatine kinase B): EXP from CTD PMID:15966572
- CAPZB (capping actin protein of muscle Z-line subunit beta): EXP from CTD PMID:21751358
- GPX4 (glutathione peroxidase 4): IEP PMID:28298473
- S100B (S100 calcium binding protein B): IEP PMID:21663912
- FASN (fatty acid synthase): EXP from CTD PMID:23305094
- TUBA1C (tubulin alpha 1c): EXP from CTD PMID:21751358
- OGG1 (8-oxoguanine DNA glycosylase): susceptibility, IAGP PMID:23368530
- GAPDH (glyceraldehyde-3-phosphate dehydrogenase): EXP from CTD PMID:21751358
- CD40LG (CD40 ligand): IEP PMID:20170788 | treatment, IEP PMID:31624788
- F2 (coagulation factor II, thrombin): IEP PMID:21496882
- ARHGDIB (Rho GDP dissociation inhibitor beta): EXP from CTD PMID:21751358
- GPX3 (glutathione peroxidase 3): IEP PMID:28298473
- PDIA3 (protein disulfide isomerase family A member 3): EXP from CTD PMID:21751358
- RBP4 (retinol binding protein 4): onset, IEP PMID:32449048 | severity, IEP PMID:25437889
- PON1 (paraoxonase 1): EXP from CTD PMID:26241956
- GP6 (glycoprotein VI platelet): IEP PMID:17340467 | disease progression, IEP PMID:20071043
- HSPD1 (heat shock protein family D (Hsp60) member 1): EXP from CTD PMID:21751358

Disease: Acute Coronary Syndrome
An episode of MYOCARDIAL ISCHEMIA that generally lasts longer than a transient anginal episode that ultimately may lead to MYOCARDIAL INFARCTION.
Identifier: DOID:9001686
Synonyms: acute coronary syndromes
Parent terms: is a syndrome; is a Myocardial Ischemia
